Organism: Homo sapiens
Source: Harmonizome dataset PID Pathways
Set type: pathway
Association: protein-pathway associations from curated pathways
Measurement: association by literature curation

Genes (81):
- MAD1L1 (mitotic arrest deficient 1 like 1)
- HRAS (HRas proto-oncogene, GTPase)
- CCND1 (cyclin D1)
- EP300 (EP300 lysine acetyltransferase)
- NLK (nemo like kinase)
- CREBBP (CREB binding lysine acetyltransferase)
- ELANE (elastase, neutrophil expressed)
- GATA3 (GATA binding protein 3)
- MYF6 (myogenic factor 6)
- HSPA8 (heat shock protein family A (Hsp70) member 8)
- CCNA1 (cyclin A1)
- IQGAP1 (IQ motif containing GTPase activating protein 1)
- CBX4 (chromobox 4)
- KITLG (KIT ligand)
- SLC25A3 (solute carrier family 25 member 3)
- PRTN3 (proteinase 3)
- COL1A2 (collagen type I alpha 2 chain)
- TFEC (transcription factor EC)
- PIM1 (Pim-1 proto-oncogene, serine/threonine kinase)
- WNT1 (Wnt family member 1)
- BIRC3 (baculoviral IAP repeat containing 3)
- MYC (MYC proto-oncogene, bHLH transcription factor)
- CD34 (CD34 molecule)
- CEBPA (CCAAT enhancer binding protein alpha)
- SIN3A (SIN3 transcription regulator family member A)
- ZFPM1 (zinc finger protein, FOG family member 1)
- RAG2 (recombination activating 2)
- PPP3CA (protein phosphatase 3 catalytic subunit alpha)
- CDKN1A (cyclin dependent kinase inhibitor 1A)
- MAT2A (methionine adenosyltransferase 2A)
- TAB2 (TGF-beta activated kinase 1 (MAP3K7) binding protein 2)
- SND1 (staphylococcal nuclease and tudor domain containing 1)
- CSF1R (colony stimulating factor 1 receptor)
- ETS1 (ETS proto-oncogene 1, transcription factor)
- GATA1 (GATA binding protein 1)
- TAB1 (TGF-beta activated kinase 1 (MAP3K7) binding protein 1)
- NCOR1 (nuclear receptor corepressor 1)
- LECT2 (leukocyte cell derived chemotaxin 2)
- MYOD1 (myogenic differentiation 1)
- CDKN1B (cyclin dependent kinase inhibitor 1B)
- ETS2 (ETS proto-oncogene 2, transcription factor)
- ANPEP (alanyl aminopeptidase, membrane)
- BCL2 (BCL2 apoptosis regulator)
- SKI (SKI proto-oncogene)
- LEF1 (lymphoid enhancer binding factor 1)
- CASP6 (caspase 6)
- CD4 (CD4 molecule)
- TOM1 (target of myb1 membrane trafficking protein)
- HES1 (hes family bHLH transcription factor 1)
- YEATS4 (YEATS domain containing 4)
- SPI1 (Spi-1 proto-oncogene)
- LYZ (lysozyme)
- CLTA (clathrin light chain A)
- H2AZ1 (H2A.Z variant histone 1)
- CA1 (carbonic anhydrase 1)
- MAF (MAF bZIP transcription factor)
- COPA (coat protein complex I subunit alpha)
- PPID (peptidylprolyl isomerase D)
- HIPK2 (homeodomain interacting protein kinase 2)
- SMARCA2 (SWI/SNF related BAF chromatin remodeling complex subunit ATPase 2)
- PAX5 (paired box 5)
- TRIM28 (tripartite motif containing 28)
- UBE2I (ubiquitin conjugating enzyme E2 I)
- GSTM1 (glutathione S-transferase mu 1)
- KIT (KIT proto-oncogene, receptor tyrosine kinase)
- MPO (myeloperoxidase)
- CCNB1 (cyclin B1)
- PTCRA (pre T cell antigen receptor alpha)
- ATP2B1 (ATPase plasma membrane Ca2+ transporting 1)
- CDK6 (cyclin dependent kinase 6)
- MCM4 (minichromosome maintenance complex component 4)
- PTGS2 (prostaglandin-endoperoxide synthase 2)
- ADORA2B (adenosine A2b receptor)
- ADA (adenosine deaminase)
- MAP3K7 (mitogen-activated protein kinase kinase kinase 7)
- PIAS3 (protein inhibitor of activated STAT 3)
- MYB (MYB proto-oncogene, transcription factor)
- CEBPD (CCAAT enhancer binding protein delta)
- SP1 (Sp1 transcription factor)
- NRAS (NRAS proto-oncogene, GTPase)
- CEBPB (CCAAT enhancer binding protein beta)

Gene set: C-MYB transcription factor network
Link: http://public.ndexbio.org/#/network/61020228-618e-11e5-8ac5-06603eb7f303
